RcsAB iModulon
Escherichia coli K-12 MG1655, iModulonDB, dataset precise815

Regulator: RcsAB
Category: Membrane Homeostasis
Overlap with the known regulon: precision 16%, recall 75%
Method: independent component analysis of an RNA expression compendium
Expression variance explained: 0.67%

Member genes:
- malZ (b0403): maltodextrin glucosidase [Carbohydrate transport and metabolism]
- lon (b0439): Lon protease [Post-translational modification, protein turnover,and chaperones]
- ybcI (b0527): conserved inner membrane protein YbcI [Function unknown]
- ybdK (b0581): carboxylate-amine ligase [Nucleotide transport and metabolism]
- ycfT (b1115): inner membrane protein YcfT [Function unknown]
- rcsA (b1951): DNA-binding transcriptional activator RcsA [Transcription]
- ugd (b2028): UDP-glucose 6-dehydrogenase [Cell wall/membrane/envelope biogenesis]
- wcaM (b2043): putative colanic acid biosynthesis protein WcaM [Cell wall/membrane/envelope biogenesis]
- wcaL (b2044): putative colanic biosynthesis glycosyl transferase [Cell wall/membrane/envelope biogenesis]
- wcaK (b2045): putative colanic acid biosynthesis pyruvyl transferase [Function unknown]
- wzxC (b2046): M-antigen undecaprenyl disphosphate flippase [Function unknown]
- wcaJ (b2047): undecaprenyl-phosphate glucose phosphotransferase [Cell wall/membrane/envelope biogenesis]
- cpsG (b2048): phosphomannomutase [Nucleotide transport and metabolism]
- cpsB (b2049): mannose-1-phosphate guanylyltransferase [Carbohydrate transport and metabolism]
- wcaI (b2050): putative colanic biosynthesis glycosyl transferase [Carbohydrate transport and metabolism]
- gmm (b2051): GDP-mannose mannosyl hydrolase [Nucleotide transport and metabolism]
- fcl (b2052): GDP-L-fucose synthase [Carbohydrate transport and metabolism]
- gmd (b2053): GDP-mannose 4,6-dehydratase [Nucleotide transport and metabolism]
- wcaF (b2054): putative acyl transferase [Function unknown]
- wcaE (b2055): putative colanic acid biosynthesis glycosyl transferase [Function unknown]
- wcaD (b2056): putative colanic acid polymerase [Function unknown]
- wcaC (b2057): putative colanic acid biosynthesis glycosyl transferase [Cell wall/membrane/envelope biogenesis]
- wcaB (b2058): putative colanic acid biosynthesis acyl transferase [Amino acid transport and metabolism]
- wcaA (b2059): putative colanic acid biosynthesis glycosyl transferase [Cell wall/membrane/envelope biogenesis]
- wzc (b2060): protein-tyrosine kinase Wzc [Cell cycle control, cell division, chromosome partitioning]
- wzb (b2061): protein-tyrosine phosphatase [Signal transduction mechanisms]
- wza (b2062): outer membrane polysaccharide export protein Wza [Cell wall/membrane/envelope biogenesis]
- yfbR (b2291): dCMP phosphohydrolase [Nucleotide transport and metabolism]
- yghA (b3003): NADP(+)-dependent aldehyde reductase [Lipid transport and metabolism]
- crp (b3357): DNA-binding transcriptional dual regulator CRP [Transcription]
- ysaB (b4553): putative lipoprotein YsaB [Function unknown]
- yiaA (b3562): conserved inner membrane protein YiaA [Function unknown]
- yiaB (b3563): conserved inner membrane protein YiaB [Function unknown]
- yigG (b3818): inner membrane protein
- yjbE (b4026): uncharacterized protein YjbE
- yjbF (b4027): lipoprotein YjbF [Cell wall/membrane/envelope biogenesis]
- yjbG (b4028): capsule biosynthesis GfcC family protein YjbG [Function unknown]
- yjbH (b4029): YjbH family protein [Cell wall/membrane/envelope biogenesis]
